Gene set: u6 snrna binding
Species: Homo sapiens
Database: Harmonizome dataset GO Molecular Function Annotations
Description: Interacting selectively and non-covalently with the U6 small nuclear RNA (U6 snRNA). (Gene Ontology, GO_0017070)
Link: http://amigo.geneontology.org/amigo/term/GO:0017070
Set type: molecular function
Association: gene-molecular function associations from curated gene annotations
Measurement: association by literature curation

Genes (8):
DDX39B, EIF5A, LSM2, LSM7, LSM8, PRPF4, PRPF8, SART3
